GID complex (GO:0034657)
Mus musculus, miEAA, GO Annotations indirect mature

microRNAs (28):
- mmu-miR-3084-3p
- mmu-miR-15a-5p
- mmu-miR-467f
- mmu-miR-760-5p
- mmu-miR-590-5p
- mmu-miR-466i-3p
- mmu-miR-714
- mmu-miR-324-3p
- mmu-miR-30e-5p
- mmu-miR-466m-3p
- mmu-miR-433-3p
- mmu-miR-669c-3p
- mmu-miR-5133
- mmu-miR-878-3p
- mmu-miR-3088-3p
- mmu-miR-382-3p
- mmu-miR-3475-3p
- mmu-miR-873a-5p
- mmu-miR-21a-5p
- mmu-miR-5114
- mmu-miR-9-5p
- mmu-miR-335-3p
- mmu-miR-290a-5p
- mmu-miR-292a-5p
- mmu-miR-466f-3p
- mmu-miR-7212-3p
- mmu-miR-466q
- mmu-miR-466o-3p
